Organism: Caenorhabditis elegans
Source: WormEnrichr library Coexpression Predicted GO Biological Process 2018
Set type: genes predicted for the term from their co-expression with genes already linked to it

Genes (126):
- smg-4 (UPF3 domain-containing protein)
- capg-2 (CAP-G condensin subunit)
- zhp-3 (Zip homologous protein 3)
- sun-1 (Sun domain-containing protein 1)
- ctf-4 (WDHD1/CFT4 second beta-propeller domain-containing protein)
- npp-5 (Nuclear pore complex protein 5)
- plrg-1 (Pleiotropic regulator 1)
- dsh-2 (DiSHevelled related)
- mog-1 (putative pre-mRNA-splicing factor ATP-dependent RNA helicase mog-1)
- slx-1 (Structure-specific endonuclease subunit SLX1 homolog)
- drh-3 (Helicase ATP-binding domain-containing protein)
- sel-10 (F-box/WD repeat-containing protein sel-10)
- imp-1 (IntraMembrane Protease (IMPAS) family)
- rcq-5 (ATP-dependent DNA helicase)
- ergo-1 (Piwi domain-containing protein;Piwi-like protein ergo-1)
- npp-15 (Nuclear pore complex protein 15)
- isw-1 (Chromatin-remodeling complex ATPase chain isw-1)
- plk-1 (Serine/threonine-protein kinase plk-1)
- eri-5 (Protein kinase domain-containing protein;Tudor domain-containing protein)
- ndc-80 (Kinetochore protein ndc-80)
- rfc-4 (Replication factor C subunit 4)
- cfp-1 (CXXC-type zinc finger protein 1)
- F56F11.4 (AAA+ ATPase domain-containing protein)
- gad-1 (Gastrulation defective protein 1)
- npp-19 (Nucleoporin NUP35)
- lig-1 (DNA ligase 1)
- bub-3 (Mitotic checkpoint protein bub-3)
- meg-4 (J domain-containing protein)
- isy-1 (Protein isy-1)
- tdp-1 (Tar DNA-binding protein homolog 1)
- mlh-1 (DNA mismatch repair protein S5 domain-containing protein)
- fem-3 (Sex-determination protein fem-3)
- ari-1.3 (RBR-type E3 ubiquitin transferase)
- mre-11 (Double-strand break repair protein mre-11)
- lmn-1 (Lamin-1)
- fbxl-2 (F-box domain-containing protein)
- rnr-2 (Ribonucleoside-diphosphate reductase small chain)
- cku-70 (Ku domain-containing protein)
- dscc-1 (Sister chromatid cohesion protein DCC1)
- lin-53 (putative histone-binding protein lin-53)
- san-1 (BUB1 N-terminal domain-containing protein)
- him-17 (High Incidence of Males (increased X chromosome loss))
- imb-2 (Importin N-terminal domain-containing protein)
- tftc-3 (TPR_REGION domain-containing protein)
- ddx-17 (RNA helicase)
- msh-2 (DNA mismatch repair proteins mutS family domain-containing protein)
- orc-5 (Origin recognition complex subunit 5 C-terminal domain-containing protein)
- fzy-1 (WD repeat-containing protein fzy-1)
- T16G12.6 (Exportin-T)
- czw-1 (Centromere/kinetochore protein zw10 homolog)
- rpa-1 (putative replication factor A 73 kDa subunit)
- ubc-7 (putative ubiquitin-conjugating enzyme E2 7)
- ran-1 (GTP-binding nuclear protein ran-1)
- mcm-7 (DNA replication licensing factor MCM7)
- aptf-3 (Transcription factor AP-2 C-terminal domain-containing protein)
- flh-1 (FLYWCH transcription factor 1)
- npp-2 (Nuclear pore complex protein Nup85)
- csn-3 (COP9 signalosome complex subunit 3)
- pold-1 (DNA polymerase delta catalytic subunit)
- ifet-1 (Translational repressor ifet-1)
- hcf-1 (Host cell factor homolog hcf-1)
- prp-31 (U4/U6 small nuclear ribonucleoprotein Prp31)
- prps-1 (ribose-phosphate diphosphokinase)
- patr-1 (Protein PAT1 homolog 1)
- mcm-10 (Protein MCM10 homolog)
- zen-4 (Kinesin-like protein)
- bath-42 (BTB and MATH domain-containing protein 42)
- eri-1 (3'-5' exonuclease eri-1)
- him-10 (Kinetochore protein Nuf2 homolog)
- nop-1 (Pseudocleavage protein nop-1)
- athp-2 (Bromodomain adjacent to zinc finger domain protein 1A)
- lin-35 (Retinoblastoma-like protein homolog lin-35)
- sut-6 (FHA domain-containing protein)
- cdk-1 (Cyclin-dependent kinase 1)
- lex-1 (Tat-binding homolog 7)
- F40F8.11 (NADAR domain-containing protein)
- skp-1 (mammalian SKIP (Ski interacting protein) homolog)
- smn-1 (Tudor domain-containing protein)
- nrde-4 (ANK_REP_REGION domain-containing protein)
- xpo-7 (Exportin-7)
- pri-1 (DNA primase small subunit)
- gon-4 (GON-4-like protein)
- pcn-1 (Proliferating cell nuclear antigen)
- mcm-4 (DNA replication licensing factor mcm-4)
- vps-39 (CNH domain-containing protein;Vacuolar protein sorting-associated protein 39 homolog)
- spd-5 (Spindle-defective protein 5)
- gld-3 (Defective in germ line development protein 3)
- cid-1 (4Fe-4S ferredoxin-type domain-containing protein)
- pafo-1 (RNA polymerase II-associated factor 1 homolog)
- mett-10 (U6 small nuclear RNA (adenine-(43)-N(6))-methyltransferase)
- rad-51 (DNA repair protein RAD51 homolog)
- wdr-5.1 (WD repeat-containing protein wdr-5.1)
- spt-16 (FACT complex subunit spt-16)
- drsh-1 (Ribonuclease 3)
- C27F2.10 (PCI domain-containing protein 2 homolog)
- rnr-1 (Ribonucleoside-diphosphate reductase large subunit)
- cec-3 (Chromo domain-containing protein cec-3)
- gpaa-1 (Chitin synthase;GPI transamidase component GAA1;GlycosylPhosphatidylinositol Anchor Attachment 1 homolog)
- kle-2 (Condensin-2 complex subunit kle-2)
- tim-1 (Protein timeless homolog)
- apc-1 (Anaphase-promoting complex subunit 1)
- efl-1 (E2F/DP family winged-helix DNA-binding domain-containing protein)
- fcp-1 (RNA polymerase II subunit A C-terminal domain phosphatase)
- slc-17.2 (putative transporter slc-17.2)
- act-2 (Actin-2)
- pash-1 (DRBM domain-containing protein)
- pgs-1 (CDP-diacylglycerol--glycerol-3-phosphate 3-phosphatidyltransferase)
- nasp-2 (Tetratricopeptide SHNi-TPR domain-containing protein)
- toe-2 (Target of ERK kinase mpk-1)
- rsa-1 (Serine/threonine-protein phosphatase 2A regulatory subunit rsa-1)
- rcor-1 (REST corepressor rcor-1)
- F13B12.1 (IWS1-like protein)
- row-1 (C2H2-type domain-containing protein)
- ari-1.4 (Ariadne domain-containing protein;RBR-type E3 ubiquitin transferase)
- lrr-1 (PIF1/LRR1 pleckstrin homology domain-containing protein)
- M18.3 (Asparagine synthetase domain-containing protein)
- ify-1 (Securin-like protein)
- syf-3 (Pre-mRNA-splicing factor Syf1/CRNKL1-like C-terminal HAT-repeats domain-containing protein)
- rde-8 (RNase NYN domain-containing protein)
- rnh-2 (Ribonuclease H2 subunit A)
- hira-1 (Protein HIRA;Protein HIRA-like C-terminal domain-containing protein)
- tsp-12 (Tetraspanin-12)
- ubq-1 (Ubiquitin-related)
- H35B03.2 (Ribonuclease P protein subunit p30)
- hsr-9 (Protein hsr-9)
- npp-10 (Nuclear pore complex protein Nup98)

Gene list: telomere maintenance via telomere lengthening (GO:0010833)
